# Combined Oxidative Phosphorylation Deficiency

Organism: Homo sapiens
Source: Harmonizome dataset DisGeNET Gene-Disease Associations
Set type: disease
Association: gene-disease associations curated from genetic association studies
Measurement: genetic association by data aggregation from genome-wide association and other genetic association studies

Genes (40):
AARS2, AIFM1, ATP5F1A, C1QBP, CARS2, CDK2AP1, EARS2, ELAC2, EME2, FARS2, GFM1, GTPBP3, LXN, LYRM4, MARS2, MIPEP, MRPL3, MRPL44, MRPS16, MRPS2, MRPS22, MRPS34, MRPS7, MTFMT, MTO1,
MTRFR, NARS2, PNPT1, RMND1, SFXN4, SLC25A26, TARS2, TMEM151B, TRIT1, TRMT10C, TRMT5, TSFM, TUFM, TXN2, VARS2

Link: https://www.disgenet.org/browser/0/1/0/C1836797
